Organism: Canis lupus familiaris
Source: miRDB v6.0
Method: targets predicted by MirTarget, scored from 50 to 100; a score above 80 is most likely real

Predicted targets, score 80 to 90 (29):
ABCC2, ADIPOR2, AKAP5, ANTXR2, ATP2B2, CAPG, CSF1R, DDHD2, FXYD6, INTS14, JAG1, KCNJ8, KRT124, LOC106559329, MASP2, MED11, NAA11, NDRG4, NEK9, PAX5, POFUT4, PPP4R4, SKI, SLC24A2, SLC26A7,
SMIM14, TAB2, TMEM169, TTC9

Predicted targets, score 90 to 100 (3):
PCMTD1, PIK3CA, CNTNAP2

Transcript models since retired from RefSeq, score 80 or more (57):
- XM_543766
- XM_005637371
- XM_005638526
- XM_014110328
- XM_014116678
- XM_014106444
- XM_014110275
- XM_014115135
- XM_005637060
- XM_014109177
- XM_005618616
- XM_534091
- XM_005623479
- XM_014110316
- XM_014110301
- XM_541145
- XM_014116679
- XM_005629216
- XM_005632163
- XM_005632159
- XM_014116680
- XM_005619538
- XM_014109175
- XM_863433
- XM_005628645
- XM_014109973
- XM_005615503
- XM_005640221
- XM_005633758
- XM_005632318
- XM_537472
- XM_005629217
- XM_014119544
- XM_005640222
- XM_005631964
- XM_014116015
- XM_005642288
- XM_540138
- XM_005630924
- XM_535146
- XM_005632319
- XM_005630310
- XM_005629215
- XM_005632162
- XM_014112730
- XM_005629218
- XM_003432745
- XM_003431985
- XM_014116677
- XM_848421
- XM_003435066
- XM_849522
- XM_862432
- XM_014116140
- XM_005617066
- XM_848200
- XM_014113785

microRNA: cfa-miR-8799c
